T cells, Prostate
Homo sapiens, singleCellBase

Papers: Identification of a distinct luminal subgroup diagnosing and stratifying early stage prostate cancer by tissue-based single-cell RNA sequencing
Tissue: Prostate

Markers, PMID 33032611 (1):
- GAMB
